Organism: Homo sapiens
Source: miEAA, miRTarBase mature

microRNAs (69):
- hsa-miR-215-3p
- hsa-miR-6807-5p
- hsa-miR-218-5p
- hsa-miR-30a-5p
- hsa-miR-124-3p
- hsa-miR-130b-3p
- hsa-miR-6134
- hsa-miR-7160-5p
- hsa-miR-4695-5p
- hsa-miR-1233-3p
- hsa-miR-16-5p
- hsa-miR-454-3p
- hsa-miR-6758-5p
- hsa-miR-3689b-3p
- hsa-miR-6809-3p
- hsa-miR-6833-3p
- hsa-miR-3666
- hsa-miR-3188
- hsa-miR-7162-3p
- hsa-miR-6773-3p
- hsa-miR-7106-5p
- hsa-miR-6879-3p
- hsa-miR-1233-5p
- hsa-miR-1-3p
- hsa-miR-6785-5p
- hsa-miR-3689c
- hsa-miR-7110-3p
- hsa-miR-7854-3p
- hsa-miR-3975
- hsa-miR-6873-3p
- hsa-miR-6856-5p
- hsa-miR-6778-5p
- hsa-miR-1304-5p
- hsa-miR-6894-5p
- hsa-miR-301a-3p
- hsa-miR-130b-5p
- hsa-miR-6797-3p
- hsa-miR-6779-5p
- hsa-miR-4733-3p
- hsa-miR-6883-5p
- hsa-miR-6765-5p
- hsa-miR-1825
- hsa-miR-4768-5p
- hsa-miR-4712-3p
- hsa-miR-6884-5p
- hsa-miR-3689a-3p
- hsa-miR-301b-3p
- hsa-miR-485-5p
- hsa-miR-130a-3p
- hsa-miR-330-5p
- hsa-miR-133a-3p
- hsa-miR-6780a-5p
- hsa-miR-152-3p
- hsa-miR-3929
- hsa-miR-4478
- hsa-miR-4295
- hsa-miR-2467-5p
- hsa-miR-1226-3p
- hsa-miR-148b-3p
- hsa-miR-6817-3p
- hsa-miR-30b-3p
- hsa-miR-148a-3p
- hsa-miR-149-3p
- hsa-miR-1273h-5p
- hsa-miR-6076
- hsa-miR-6799-5p
- hsa-miR-665
- hsa-miR-4728-5p
- hsa-miR-4753-3p

microRNA set: RFT1
